# PMC6547541-13059 2019 1713 MOESM2 ESM.xlsx-Betw DN-Unnamed 28

Organism: Homo sapiens
Source: Enrichr library Rummagene signatures
Set type: gene sets mined from supplementary tables of open-access papers
Resource: https://rummagene.com/

Labelled down (265):
TRIM9, E2F1, RAB6D, DNM2, MED12, FEV, MPV17L2, BUD23, TAF11, SLC12A7, RASD1, CNBP, SMARCD1, NME1-NME2, SLC16A9, REL, HNRNPCL4, GGNBP2, OLFM1, SKP1, CDK9, PRKAR1A, DDX25, HNRNPAB, RBM15B,
PRSS3, WDR5, WWC1, PNMA2, MECR, TAPBP, ERBB2, SRPK1, RHOG, PTRH2, HEYL, MYD88, SLC9A1, WDR1, GRB2, HNRNPC, FARSA, MNDA, MAF1, NFE2L2, NFYC, TRIM32, SAFB, NEUROD1, SMO,
DNAJA2, LDHA, TMEM45B, ZNF880, PRDM16, MYBBP1A, EXOSC5, SRSF9, NSG2, TCF3, PGD, TRADD, PKHD1, OTUD7B, SOD2, PSMD2, ETS1, IRAK1, MAP3K5, CBX4, GRIN2A, USP16, PRSS3P2, SMAD1, EGLN2,
SAFB2, PRRX1, TAF6, HNRNPCL1, PRKRA, MYO1C, RNF144A, SELENOT, H1-2, TCIRG1, IRF7, SNRNP70, PIP4P2, TRIM31, DDX11, RELA, PRLR, RUNX1, SPOP, NR1H2, SMG5, MAN1B1, MSX2, NAALADL2, TGIF1,
PIEZO1, MED1, RNF40, SNX6, RPS23, HIF1A, NFKB2, SYNPO, ZNF207, FZD2, YAP1, RBM14, PIM1, SAV1, MMP2, HNRNPR, SIGMAR1, YLPM1, SLC4A2, PAWR, RAB6C, ZNF524, HAP1, GSPT1, SEPHS2,
HIRA, NSD3, RUVBL2, ERH, NUP85, INSM1, NPNT, LMNA, TRIM38, PSMB10, SPPL3, NUCLEOLIN, ZBTB42, HCFC1, IGF2, ESRP2, MTA2, MATR3, NME2, PPRC1, MORF4L2, F2RL1, PTPN22, SNCA, E2F3,
ZNF704, HNRNPCL2, NEK4, MAN2B1, PCSK1, XRCC6, UBAP2, KIAA0232, GHSR, PROSER1, PIH1D1, LEPR, NUP88, PINK1, EIF4E2, EIF4G1, MECP2, TUBB4A, TRAF7, PLCB4, JUP, OVOL1, RAB2A, DPP6, RAB6A,
MNT, SAP18, POLR2A, HSPA8, SMAD6, RAB27A, SREBF2, HSBP1, LMO4, CAVIN1, POLD4, JUN, RPS2, PSMD3, SFRP5, INPPL1, ESR1, SHROOM3, KCNA3, SFPQ, TRPV4, KCNH1, TICAM1, DDX12P, RTF1,
PSMD7, CXXC5, HMG20B, CTNNBIP1, HGS, SCRT2, ZBTB45, CDH13, SIX2, DDX11L8, CTNND1, PLA2G10, MICAL2, CX3CL1, RALY, SDF2, NME2P1, PNRC1, ZC3H12A, S1PR3, ITGB6, HEXIM1, ZBTB7A, RBM14-RBM4, TANK,
SEMA3E, NR5A2, KARS1, UBA7, SIRT7, MPZL1, PRSS2, PRSS1, SSB, TGIF2, PYHIN1, GREM2, SZT2, RALA, TRIM25, SLC6A17, MCM3, MUC1, PIWIL2, YWHAQ, HSF1, SETD7, DDX5, CDC6, CHN1,
ELK3, SUPT4H1, ENC1, POLD1, GATA2, RAB11B, DVL3, SYT13, SMARCC1, THOC5, TTYH3, TFE3, POU6F2, PIR, LUC7L2

Study: PMC6547541
